# ELMOD2

Organism: Homo sapiens
Source: miEAA, NPInter precursor

microRNAs (3):
hsa-mir-137, hsa-mir-222, hsa-mir-32
